GO term: formaldehyde catabolic process
Species: Pseudomonas aeruginosa PAO1
Database: Gene Ontology annotations
Description: The chemical reactions and pathways resulting in the breakdown of formaldehyde (methanal, H2C=O), the simplest aldehyde.
Identifier: GO:0046294
Synonyms: formaldehyde breakdown; formaldehyde catabolism; formaldehyde degradation; methanal catabolic process; methanal catabolism
Parent terms: is a small molecule catabolic process; is a aldehyde catabolic process; is a formaldehyde metabolic process; is a cellular detoxification of aldehyde
Aspect: biological process
Evidence codes: IBA biological aspect of ancestor; IEA electronic annotation; ISS sequence or structural similarity

Genes annotated directly (2):
- PA3628 (esterase): involved in, IEA; ISS PMID:8892832
- adhC (alcohol dehydrogenase): involved in, IEA; IBA; ISS PMID:11133961
